GO term: negative regulation of DNA-templated transcription
Species: Aspergillus nidulans FGSC A4
Database: Gene Ontology annotations
Description: Any process that stops, prevents, or reduces the frequency, rate or extent of cellular DNA-templated transcription.
Identifier: GO:0045892
Synonyms: down regulation of transcription, DNA-dependent; down-regulation of transcription, DNA-dependent; downregulation of transcription, DNA-dependent; negative regulation of cellular transcription, DNA-dependent; negative regulation of transcription, DNA-dependent; negative regulation of transcription, DNA-templated
Parent terms: is a regulation of DNA-templated transcription; is a negative regulation of RNA biosynthetic process
Regulates: negatively regulates DNA-templated transcription
Child terms with annotated genes: negative regulation of transcription by RNA polymerase II (44); negative regulation of transcription by RNA polymerase I (2); negative regulation of transcription by RNA polymerase III (2); negative regulation of DNA-templated transcription, elongation (2); carbon catabolite repression of transcription (2); negative regulation of termination of DNA-templated transcription (2); nitrogen catabolite repression of transcription (1); negative regulation of DNA-templated transcription initiation (1)
Aspect: biological process
Evidence codes: IEA electronic annotation; IMP mutant phenotype

Genes annotated directly (4):
- nmrA: involved in, IMP PMID:9537404
- hapE (CCAAT-binding factor complex subunit HapE): acts upstream of or within, IMP PMID:11243777
- creA (transcription factor creA): involved in, IMP PMID:18420433
- steA (sexual development transcription factor SteA): involved in, IMP PMID:10792717

Genes annotated directly: involved in, IEA (5):
- AN10449
- ANIA_03578 (CCCH zinc finger and SMR domain protein)
- ANIA_08817 (putative clock controled protein (Ccg-8))
- rcoA (protein rcoA)
- swc4

Further genes annotated to more specific terms (45):
- AN1226
- ANIA_00387 (deoxyribodipyrimidine photo-lyase PHR1)
- ANIA_00885 (putative homeobox and C2H2 transcription factor)
- ANIA_01453 (protein depA)
- ANIA_01546 (transcriptional regulator SIN3)
- ANIA_01669 (prefoldin-like protein)
- ANIA_01902 (uncharacterized protein)
- ANIA_01962 (putative HMG box transcriptional regulator)
- ANIA_02020 (protein ahpA)
- ANIA_02208 (putative NAD binding Rossmann fold oxidoreductase)
- ANIA_02811 (uncharacterized protein)
- ANIA_02973 (DEAD/DEAH box helicase)
- ANIA_03065 (calmodulin-dependent protein kinase cmkB)
- ANIA_03178 (protein sds3)
- ANIA_03549 (HMG-box domain-containing protein)
- ANIA_03693 (SIF2 family protein)
- ANIA_03760 (LYAR-type C2HC zinc finger protein)
- ANIA_03761 (putative NF-X1 finger transcription factor)
- ANIA_04861 (transcription elongation factor DST1)
- ANIA_05494 (serine/threonine protein kinase chkA)
- ANIA_06221 (protein areB)
- ANIA_06264 (LIM domain-binding protein)
- ANIA_07106 (ESCRT-II subunit protein SNF8)
- ANIA_07681 (RNA polymerase III-inhibiting protein MAF1)
- ANIA_08271 (phosphate-sensing transcription factor PHO4)
- ANIA_08663 (putative C2H2 finger domain protein)
- ANIA_09164 (uncharacterized protein)
- ANIA_09328 (uncharacterized protein)
- ANIA_10334 (homeobox domain-containing protein)
- ANIA_10970 (DNA-directed RNA polymerase I core subunit RPA12)
- areA (nitrogen-responsive transcriptional regulator areA)
- cdcA (phosphoprotein phosphatase CDC14)
- creB (protein creB)
- creC
- hdaA (histone deacetylase HDA1)
- hir3 (protein hir3)
- MAT2 (protein MAT2)
- nctB (negative cofactor 2 transcription regulator complex subunit NCB2)
- pkaA
- qutR
- spt4 (transcription elongation factor SPT4)
- spt6 (chromatin-remodeling histone chaperone SPT6)
- sreA (siderophore transcription factor SreA)
- ste20
- znfA (putative C2H2 finger domain protein)
